Organism: Homo sapiens
Source: Gene Ontology annotations
Aspect: biological process
Evidence codes: IDA direct assay

Genes annotated directly (2):
- UGT2A1 (UDP glucuronosyltransferase family 2 member A1 complex locus): involved in, IDA (occurs in nasal cavity mucosa) PMID:19858781
- UGT2A2 (UDP glucuronosyltransferase family 2 member A2): involved in, IDA (occurs in nasal cavity mucosa) PMID:19858781

Further genes annotated to more specific terms (4):
C4BPA, C4BPB, REG3A, SLC22A5

GO term: response to symbiont
Any process that results in a change in state or activity of a cell or an organism (in terms of movement, secretion, enzyme production, gene expression, etc.) as a result of a stimulus from a symbiont, an organism living with an organism of a different species in close physical association. The symbiont is defined as the smaller of the organisms involved in a symbiotic interaction.
Identifier: GO:0009608
Parent terms: is a response to other organism
Child terms with annotated genes: response to symbiotic bacterium (4)
